Organism: Escherichia coli K-12
Source: Gene Ontology annotations
Aspect: biological process
Evidence codes: IBA biological aspect of ancestor

Genes annotated directly (2):
- ydeI (BOF family protein YdeI): involved in, IBA
- ygiW (BOF family protein YgiW): involved in, IBA

GO term: detoxification of cadmium ion
Any process that reduces or removes the toxicity of cadmium ion. These may include transport of cadmium away from sensitive areas and to compartments or complexes whose purpose is sequestration of cadmium ion.
Identifier: GO:0071585
Parent terms: is a detoxification of inorganic compound; part of stress response to cadmium ion
